Organism: Homo sapiens
Source: Enrichr library Rare Diseases GeneRIF ARCHS4 Predictions
Set type: genes associated with a disease
Resource: https://www.ncbi.nlm.nih.gov/gene/about-generif

Genes (200):
OSCAR, ADAM8, LGALS9, ZC3H12A, NFKB1, TEP1, IL17RA, IL4R, FGR, TNFAIP2, TAP1, ARHGEF2, EHD1, IGF2R, LILRB3, TNFAIP8, AOAH, TBC1D2B, RPS6KA1, IL10RA, PTAFR, PLAUR, CTSZ, TLR2, SUSD6,
CSF2RB, LITAF, RHOG, SLAMF7, PLEKHO2, LCP1, GBP1, ZNFX1, PILRA, SUN2, TNFRSF1B, GRN, OAS2, CTSS, MAPKAPK2, SPI1, RNF19B, NCF2, PPM1M, IRF9, CDC42SE1, RAB35, MYD88, LILRB1, ADORA2A,
GMIP, HLA-B, CYTH4, PARP14, PLCB2, PRKCD, NFKB2, CYBB, HELZ2, SAMHD1, MBD2, HLA-DRB1, TLR8, MVP, TRAF1, PIM3, SLC15A3, ITGAX, PPP1R18, MX2, VASP, TGFB1, CASP1, SMAP2, PIK3R5,
APOL3, EFHD2, PARP12, SAMD9, VAV1, HCK, GBP2, PTPN1, IFIH1, AMPD3, TNIP1, CSK, TYMP, CASP5, CCR1, IFNGR2, PSAP, SH3BP1, TLN1, LILRB2, LYN, TMEM127, HLA-A, SQOR, STXBP2,
AP5B1, ARRB2, MSN, TRIM22, LRP10, NADK, KLF13, NCKAP1L, ADGRE5, MGAT1, DOCK8, CYTH1, WIPF1, CD53, CCR5, APOL6, DHX58, MAN2B1, STX11, FCGRT, ADGRE2, NINJ1, FMNL1, WAS, MSC,
MYO9B, PIK3AP1, RNF149, STAT6, HCLS1, ELL, ANXA11, SIGLEC1, PLEKHO1, ELF4, PTPRJ, EPSTI1, ARHGAP45, RIPK1, CD48, ADCY7, DOCK2, DTX3L, APOBR, EHBP1L1, THEMIS2, MYO1G, LCP2, SIGLEC9, TMBIM1,
OGFR, CD86, ACSL1, TLR4, ICAM1, RASSF5, LAP3, UNC93B1, IRF5, CD68, OAS1, EMILIN2, ARHGAP27, CD274, LILRB4, SECTM1, CEBPB, BCL3, N4BP1, IRF1, RNF213, DDX60L, LAPTM5, TRIM25, NFKBIE,
PTPN6, TCIRG1, MPEG1, MCL1, TICAM1, RELB, CD4, NLRC5, PARP10, SBNO2, ISY1-RAB43, ARAP1, ACTR3, HLA-E, CASP4, GPSM3, ARHGAP30, NOD2, PTPRC, GNAI2, RAPGEF1, TNFRSF14, IFIT3, MOB3C, RIN3

Set: Listeria infection
